Organism: Homo sapiens
Source: Enrichr library DSigDB
Set type: genes related to a drug: targets, kinase assay hits, perturbation signatures and literature links
Resource: http://tanlab.ucdenver.edu/DSigDB/DSigDBv1.0/

Genes (30):
- AGER (advanced glycosylation end-product specific receptor)
- AKR1B10 (aldo-keto reductase family 1 member B10)
- CASP3 (caspase 3)
- CASP8 (caspase 8)
- CAT (catalase)
- CCND1 (cyclin D1)
- CTDSP1 (CTD small phosphatase 1)
- CYP1A2 (cytochrome P450 family 1 subfamily A member 2)
- CYP3A4 (cytochrome P450 family 3 subfamily A member 4)
- DNMT1 (DNA methyltransferase 1)
- GPBAR1 (G protein-coupled bile acid receptor 1)
- GSK3B (glycogen synthase kinase 3 beta)
- HDAC1 (histone deacetylase 1)
- HMGB1 (high mobility group box 1)
- ICAM1 (intercellular adhesion molecule 1)
- INS (insulin)
- MAP4K2 (mitogen-activated protein kinase kinase kinase kinase 2)
- MAPK1 (mitogen-activated protein kinase 1)
- MAPK3 (mitogen-activated protein kinase 3)
- MET (MET proto-oncogene, receptor tyrosine kinase)
- NFE2L2 (NFE2 like bZIP transcription factor 2)
- PRDX1 (peroxiredoxin 1)
- PTEN (phosphatase and tensin homolog)
- PTPN1 (protein tyrosine phosphatase non-receptor type 1)
- SELE (selectin E)
- TDP1 (tyrosyl-DNA phosphodiesterase 1)
- TNF (tumor necrosis factor)
- TOP1 (DNA topoisomerase I)
- TOP2A (DNA topoisomerase II alpha)
- VCAM1 (vascular cell adhesion molecule 1)

Set: OLEANOLIC ACID CTD 00006433
